Organism: Homo sapiens
Source: Enrichr library huMAP
Set type: proteins that physically interact with the named protein or belong to its complex
Resource: http://proteincomplexes.org/

Genes (11):
- NOP10 (NOP10 ribonucleoprotein)
- RPLP0 (ribosomal protein lateral stalk subunit P0)
- ATP5F1A (ATP synthase F1 subunit alpha)
- RPS3 (ribosomal protein S3)
- FBL (fibrillarin rRNA 2'-O-methyltransferase)
- RPF2 (ribosome production factor 2 homolog)
- RPS20 (ribosomal protein S20)
- YBX1 (Y-box binding protein 1)
- NOP58 (NOP58 ribonucleoprotein)
- HADHA (hydroxyacyl-CoA dehydrogenase trifunctional multienzyme complex subunit alpha)
- PES1 (pescadillo ribosomal biogenesis factor 1)

Set: NHP2
